# RIPOR1

Organism: Homo sapiens
Source: miEAA, miRTarBase mature

microRNAs (3):
- hsa-miR-142-3p
- hsa-miR-218-5p
- hsa-miR-342-5p
